Organism: Gallus gallus
Source: Gene Ontology annotations
Aspect: cellular component
Evidence codes: IEA electronic annotation

Genes annotated directly (3):
- MYO6 (myosin VI): is active in, IEA
- CACNA1D (calcium voltage-gated channel subunit alpha1 D): is active in, IEA
- BSN (bassoon presynaptic cytomatrix protein): is active in, IEA

GO term: cochlear hair cell ribbon synapse
A ribbon synpase of an auditory hair cell of the cochlear. These ribbon synapses contain spherical synaptic ribbons and lack and arciform density.
Identifier: GO:0098683
Parent terms: is a ribbon synapse
